Set: TG(20:0/22:5(4Z,7Z,10Z,13Z,16Z)/22:5(7Z,10Z,13Z,16Z,19Z))
Species: Homo sapiens
Database: Harmonizome dataset HMDB Metabolites of Enzymes
Link: http://www.hmdb.ca/metabolites/HMDB46072
Set type: metabolite
Association: protein-metabolite associations by manual literature curation
Measurement: association by literature curation

Genes (34):
- APOA1 (apolipoprotein A1)
- APOA5 (apolipoprotein A5)
- MOGAT2 (monoacylglycerol O-acyltransferase 2)
- PNPLA3 (patatin like domain 3, 1-acylglycerol-3-phosphate O-acyltransferase)
- LIPC (lipase C, hepatic type)
- APOB (apolipoprotein B)
- DGAT2 (diacylglycerol O-acyltransferase 2)
- CPT1A (carnitine palmitoyltransferase 1A)
- PNPLA4 (patatin like domain 4, phospholipase and triacylglycerol lipase)
- LPL (lipoprotein lipase)
- LIPA (lipase A, lysosomal acid type)
- PNLIP (pancreatic lipase)
- P4HB (prolyl 4-hydroxylase subunit beta)
- CPT1B (carnitine palmitoyltransferase 1B)
- DGAT1 (diacylglycerol O-acyltransferase 1)
- MOGAT3 (monoacylglycerol O-acyltransferase 3)
- APOE (apolipoprotein E)
- LIPG (lipase G, endothelial type)
- CEL (carboxyl ester lipase)
- LIPF (lipase F, gastric type)
- LIPE (lipase E, hormone sensitive type)
- PNLIPRP2 (pancreatic lipase related protein 2 (gene/pseudogene))
- CD36 (CD36 molecule (CD36 blood group))
- CETP (cholesteryl ester transfer protein)
- APOA4 (apolipoprotein A4)
- MTTP (microsomal triglyceride transfer protein)
- MOGAT1 (monoacylglycerol O-acyltransferase 1)
- SLC27A1 (solute carrier family 27 member 1)
- PLB1 (phospholipase B1)
- PNLIPRP1 (pancreatic lipase related protein 1)
- CPT2 (carnitine palmitoyltransferase 2)
- MGLL (monoglyceride lipase)
- APOC3 (apolipoprotein C3)
- CES1 (carboxylesterase 1)
